Disease: respiratory abnormalities
Species: Homo sapiens
Database: DisGeNET, all sources
UMLS: C0231796
Class: Sign or Symptom

Score below 0.1, mostly text-mined (7):
BDNF HNRNPU MECP2 SFTPB PART1 DESI1 SLC35G1
